Primary Congenital Glaucoma
Homo sapiens, Harmonizome dataset DisGeNET Gene-Disease Associations

Xref MGI. (Human Disease Ontology, DOID_0050593)

Link: https://www.disgenet.org/browser/0/1/0/C1533041
Set type: disease
Association: gene-disease associations curated from genetic association studies
Measurement: genetic association by data aggregation from genome-wide association and other genetic association studies

Genes (20):
- ADAMTSL1 (ADAMTS like 1)
- ADRB2 (adrenoceptor beta 2)
- ANGPT1 (angiopoietin 1)
- ARSD (arylsulfatase D)
- COL1A1 (collagen type I alpha 1 chain)
- CYP1B1 (cytochrome P450 family 1 subfamily B member 1)
- CYP2B6 (cytochrome P450 family 2 subfamily B member 6)
- FOXC1 (forkhead box C1)
- KIF1B (kinesin family member 1B)
- LOXL1 (lysyl oxidase like 1)
- LTBP2 (latent transforming growth factor beta binding protein 2)
- MFN2 (mitofusin 2)
- MYOC (myocilin)
- PGC (progastricsin)
- PLXNA2 (plexin A2)
- SH3PXD2B (SH3 and PX domains 2B)
- SLC4A4 (solute carrier family 4 member 4)
- STATH (statherin)
- TEK (TEK receptor tyrosine kinase)
- TYR (tyrosinase)
